Organism: Bos taurus
Source: Gene Ontology annotations
Aspect: molecular function
Evidence codes: IEA electronic annotation

Genes annotated directly: enables, IEA (5):
- LOX (lysyl oxidase)
- LOXL1 (lysyl oxidase like 1)
- LOXL2 (lysyl oxidase like 2)
- LOXL3 (lysyl oxidase like 3)
- LOXL4 (lysyl oxidase like 4)

Further genes annotated to more specific terms (13):
AOC1, AOC2, AOC3, DAO, DDO, F1MZA0, IL4I1, LOC100138645, MAOA, MAOB, O46406, PNPO, SAO

GO term: oxidoreductase activity, acting on the CH-NH2 group of donors, oxygen as acceptor
Catalysis of an oxidation-reduction (redox) reaction in which a CH-NH2 group acts as a hydrogen or electron donor and reduces an oxygen molecule.
Identifier: GO:0016641
Parent terms: is a oxidoreductase activity, acting on the CH-NH2 group of donors
Child terms with annotated genes: protein-lysine 6-oxidase activity (5); pyridoxamine phosphate oxidase activity (1); diamine oxidase activity (1); monoamine oxidase activity (12)
